Organism: Mus musculus (genes given as human orthologs)
Source: Harmonizome dataset JASPAR Predicted Mouse Transcription Factor Targets 2025
Set type: transcription factor
Association: target gene-transcription factor associations predicted using known transcription factor binding site motifs
Measurement: association by computational motif search

Genes (743):
SPIN2B ALYREF ZNF34 PRAMEF7 VN1R5 PRL DEFA6 CDC5L OR5B3 H2BC13 OR4C15 OR14C36 RBMY1D OR8G5 OR8K3 OR5P2 MRGPRX1 SYCP3 PZP CSTA OR4B1 CES2 PRDX5 MAGOHB S100A9
PPY MAGEB6 TAS2R10 PRSS2 APOOL CLDN34 SERPINA3 ZNF845 GZMB KRTAP4-5 NNT SIRPB1 CD200R1 ZNF429 RDH16 TAS2R14 KRT6C UGT1A7 SENP2 MAGEA10 OR10A3 KLRC1 LCE5A SSX4B LY6S
FPR2 SPATA31F1 OR4D10 POLR1A AMIGO1 SLFN12L APEX1 OGFOD2 SFRP2 RAB5A OXTR RBM18 TMT1A CD55 STIL UGT1A3 SUMO2 TAAR8 SERPINB6 CDH15 SLC16A1 SLC60A2 HECA THOC5 H2AC4
NHLRC1 SLC41A3 EDEM2 RAET1E H2AL3 ZNF780A MPZ APOL3 SERPINA1 KLK1 AOC1 OR7E24 KRTAP13-3 GAL3ST3 TNFRSF9 PARK7 CHCHD4 SPOP IMP4 SMYD4 XPNPEP3 ST13 ACTRT2 CASP14 AFG1L
QRFPR SLC38A1 TGIF2LY SCYL1 OSGEP PCCB KISS1 NPR2 SGK3 ARL2 DMBX1 SPCS3 MFAP3 FAM114A2 NUTF2 SAP18 PCM1 ZMYM6 LAMP1 COQ7 ARL5B TTC3 NCAPG2 ZNF286A PPID
PGF ALDH16A1 SLC5A6 AK3 LLGL1 SIGLECL1 PTRH2 TMC6 RHOBTB1 CLEC4C RASL11B TMEM97 PPP1R1A TBX5 KRTAP11-1 PDE7A CSF2 TP53RK DYNLT1 ERG CERS1 DNAJB7 TMEM126A ANTXRL BTK
TRAP1 ZNF892 LAPTM4B UQCC3 ESD ARHGEF16 SIAH1 OR5M11 RIPPLY3 KCTD20 AARS2 FAM90A19 CHAMP1 PLEKHB1 PRCD BCL2L13 SUOX TSSK2 DGCR2 ZMYM3 ZCCHC3 SERPINB9 RNASEH1 SLC25A17 CFAP90
SEMG2 KHK BECN1 CD209 INSL3 KLRB1 PRSS51 RBM14-RBM4 OR4A16 OBP2B OR6B3 FAM9B HSD3B1 MSTN GDI1 THG1L IDI2 MEGF10 CLEC2D OAS1 COLEC11 LMO2 OR10A4 TMEM67 ZC3H4
CHRM5 CES1 NUP188 DOLK OR2AJ1 OR2A1 TAS2R13 IL17F CYP4F12 WDR88 FRA10AC1 DUSP28 BRAF ZBTB1 SLC6A7 UBN1 ITGB3BP PGM1 RMP64 TRMT112 CCDC43 CTDP1 POLR2F MORC1 NCBP2
NCBP2AS2 HSD17B12 TUG1 FUBP1 DNAJB4 NRN1L RBM48 GLT1D1 SLC15A4 YIF1B SLCO6A1 CEP192 CCDC127 SDHA DUS4L RNASE3 DIRAS1 WNT8A LRRC36 KCTD19 EIF4A1 COMMD6 GPS2 POLR3D PHF20L1
DIS3L2 EPHA6 RIPK3 PPP1R2B TMPO SEC61G TTF2 DPM1 MOCS3 EDIL3 ZNF697 ZBTB43 KCNA4 PLCZ1 TRMT2B GMEB2 ZNF263 AKAP8L ZNF561 MRPS18A PLA2G2E BDP1 USP48 IL17RD ANKRD12
URB2 TAF5L NRIP3 CD164 MBTD1 ARHGAP12 VPS26A DTNBP1 TAF7 MTMR10 QRSL1 RTN4IP1 RSAD1 PTGS1 FAM163B TMEM201 LINGO2 RBM19 NAB2 GABPA SHISA3 GOLT1A CHAC1 UBA5 PANK3
ZNF354A SGTA LLPH POTEA ORAI2 CYB5D2 EPHA8 ZZEF1 RASAL1 OAZ3 CLCN2 SLC36A1 COMMD8 SLC18A1 A3GALT2 ASMT SMARCC2 FAM227A CBY1 PRDM2 MBOAT4 RIC1 ABHD4 DAD1 ABCC5
CHPT1 LIN9 HAUS6 ETV2 NOS1AP UBE4B ZNHIT6 GTPBP4 AP2B1 TOP2A OSBPL8 TRANK1 ESRRG ZNF233 SLC7A1 PAN3 CENPE CHP2 GTF3A TAX1BP1 LRIG1 BRCA2 TCP11 SGPP2 ATP5ME
RRBP1 RXRB SLC39A7 TYROBP PCYT2 SNAP47 CTRL RPL19 PRPF39 ATP6V0A4 ADSS1 LEPROTL1 SLC22A9 KAT6A CRLS1 LGALS3 KCNK6 NPRL3 COL4A4 COL4A3 ZC2HC1B AGXT ZNF219 SMG9 REEP3
MYEF2 ST3GAL3 GGT7 TAGAP PER2 RCBTB1 MARCHF8 TMEM141 PRDX4 PAX6 NEUROD1 CERKL AATF TCF25 RHOXF1 CHAF1B DLX2 SMIM24 KIDINS220 TMC2 NXPH4 WFS1 H2AC1 ZG16 RILPL1
DSC3 BMP10 RTL5 ARHGAP4 NAA10 TMX1 AAR2 RAPGEF5 HSD17B14 SLC9A1 ZNF516 STARD3 ABHD8 SFXN1 ACD PGAP4 EME1 TRIM25 PHAF1 ATP6V1C1 CELSR3 CCNB1 PRPH2 ADORA2A AHCYL1
SHISA4 ISM2 SUGT1 PEX5 DVL1 NTSR1 KLHL13 HCLS1 SYNGR2 NUDT18 TRA2B DDX56 ETNK1 ZNF655 TNFRSF1B ARFGEF2 OSGEPL1 FXYD2 CCL27 BPIFC SRMS TAF1C GABPB1 TMEM65 FOXRED2
TNS4 CRYZL1 SLC12A7 THADA TAF7L DLC1 FAM32A H2AC25 TRIM17 IRAK3 LY6D UNC50 LMBR1 PCID2 CUL4A LOC124905743 MYL6B PHF20 PIH1D1 OR5T2 GSTP1 SLCO1B1 OR4C12 HTR7 INO80E
CALU GRK3 CALHM1 ETNPPL OR2H1 OR5AN1 KDM5A TBK1 NSMCE2 EMB WASHC5 DHRS7 NAT8 TSC1 KRTAP4-3 GLE1 ATOSA RPLP2 VWA3A SACK1E CDNF WDTC1 KLHL12 JUND CCDC66
OR5D3 DGKK TIE1 EFCAB12 FGR IRAK2 TESC SCARB1 TRIM42 HSBP1 MRPS5 BAMBI MS4A6A HPSE2 RTN4RL2 PCNX4 EFNB1 LHFPL3 ANO7 PYGM AADACL4 ZDHHC13 CEP83 PLEKHG5 DMTF1
IL13RA1 AHCY OR2T5 KHDC1L SYF2 SSU72 KRTAP10-11 RRAS FBLIM1 BNIP1 RNF113A SDSL UQCRFS1 SORD CSTB CHD6 DEGS1 ZNF395 ATP5MGL SCN4A IFNL2 GPR19 TEX13B SULT2A1 MTMR2
CCDC198 SCNN1G NPAS2 SLC7A2 HIRIP3 OR2T8 ACOX1 TCEAL6 TEN1 BTLA GFM1 ZRANB1 ISOC2 MATN3 GPR87 HHIPL2 PELO LRRC3B NOLC1 TUBB3 COX19 SEMA6C NPS EDDM3B TRIM6-TRIM34
PGBD1 MGMT CLHC1 GPRIN1 OCIAD1 ZNF627 MAP4K2 PRPS2 TEKT4 PYGO2 OR10AD1 PSMC4 RBMXL1 OR8A1 GAPDH SLC31A2 RGS6 ASXL2 DYRK4 VSNL1 TMEM107 SLC25A44 SMIM33 RAB3C EBF1
SDR42E1 TMEM108 RALY MMACHC RGSL1 CLDN16 GPT EPYC TRPM5 KCP LOC390937 OR52N4 TP53 NOXRED1 SURF6 ST6GALNAC1 STOM GID4 ZNF768 STARD3NL TMEM59 RXRG CNTN5 FUT7 SCIMP
EFHD2 SH3PXD2B CFAP69 CDK18 DEFB103B OR4X2 ALG13 HEATR9 GZMM ST18 ELAC1 MIA3 RNF168 TCTN2 OR10G9 CYBA RAD9A IL1R2 ATG101 TRIP12 OR10Q1 STK40 HOXB13 ZNF18 MYCBPAP
CMTM2 EIF3A PTPRA MEP1B DKKL1 ACOT1 TUBGCP2 SERPINE2 OR51F1 CYP3A5 NLRP4 CDK2AP2 KLHL41 NUCB1 SMIM40 OR2AG2 RALGAPB DAAM1 MROH2A NOP2 ANPEP OR4C5 ZGPAT MYRIP KRT5
KCNE4 PXMP2 CIART PSD4 MAGEB5 C1QTNF5 MOSPD3 KRTAP4-1 LDHA WBP2NL HRK COX16 TMEM183A LITAFD ABCB8 ADAT2 PEX3 SEPSECS SGSM3 COX17 ACAA1 ARTN MUC3B TCEANC2 ITGAX
F13A1 PRICKLE4 OR6C6 S100A5 ABHD10 STARD10 OR4F17 CHCT1 SLC25A23 MAP3K20 H2AP S100A4 RPS20 MED9 KIAA0040 KLHL36 SLC9A3 PPP4R3C OXA1L CRYBG2 OR1N1 GPNMB MORC4 HMCES KRTAP5-2
DCUN1D4 SLC6A20 GRAMD1A CEP70 JAKMIP3 ANAPC15 CDPF1 LOC107987479 CYP4F8 SRP54 OR2D2 CLDN2 FATE1 GFRA4 FAM219B CNGB1 CCDC9 SLC39A10

Set: Npas4
neuronal PAS domain protein 4. NXF is a member of the basic helix-loop-helix-PER (MIM 602260)-ARNT (MIM 126110)-SIM (see SIM2; MIM 600892) (bHLH-PAS) class of transcriptional regulators, which are involved in a wide range of physiologic and developmental events (Ooe et al., 2004 [PubMed 14701734]).[supplied by OMIM, Mar 2008] (NCBI Entrez Gene Database, 266743)
Link: https://ncbi.nlm.nih.gov/gene/225872
